Organism: Homo sapiens
Source: Enrichr library Rare Diseases GeneRIF ARCHS4 Predictions
Set type: genes associated with a disease
Resource: https://www.ncbi.nlm.nih.gov/gene/about-generif

Genes (200):
UBQLN1, ST14, YWHAG, SP1, TMEM54, EPS8L3, FCGBP, CAPN5, BMPR2, ZNF664, AOC1, ZFP91, ISX, SLC26A3, GTF2I, FAM168B, NEO1, DST, TRIO, SORT1, UNC13A, DEFA6, OLFM4, MACF1, DHRS11,
GTF2IP4, MYO1A, CDHR5, GUCA2B, FAM3B, HEPH, PRR15L, AKAP11, CDH17, KCNMA1, CLCN3, EPCAM, DYNLL2, CEACAM5, ARHGAP35, RALGAPB, B3GNT3, LONRF2, KIF1B, ATP9A, AP2B1, TMIGD1, WNK1, EPB41L4B, PRSS8,
RAD23B, SSTR1, CD2AP, CHP2, SREBF2, ARFGEF3, SFPQ, VAPB, PARM1, CDHR2, CDC42BPB, NDFIP1, ARHGEF12, GOLM1, PANK3, IDS, ENTPD8, PTPRH, MLEC, ARHGAP21, CLCA1, SLC6A19, MUC13, APP, WDFY3,
IGHA2, LGALS4, PLCB3, CES2, MYO1D, FAM168A, DYNC1H1, ABHD17C, AP1G1, DPEP1, MED13L, TRIP12, GPR107, AFDN, DYNC1LI2, KRT20, TM9SF3, SYT7, PRRC2B, ZG16, CLTC, CMTM4, ATP1A1, CTNND1, WASL,
LYPD8, ZC3H11A, AGAP1, COBL, USH1C, EIF4G3, BLTP1, NFAT5, SLK, HSD11B2, GUCY2C, SLC51B, SCARB2, CDX1, STRN, PURB, PAQR8, CDC42EP5, CERS6, MYH14, BTNL3, HECTD4, AMN, FAM3D, GSK3B,
UGT2B17, CNOT1, PHGR1, BPNT2, CDH1, EPB41L1, SPTAN1, PPP3R1, TSPAN8, TCF20, AFF4, CKMT1B, SLC9A3, CDC50B, KIF5C, MEP1A, DGAT1, TAOK1, PTPN11, HIPK2, ACVR1B, GUCA2A, YLPM1, FUT3, HUWE1,
GNB1, ZFYVE9, TRRAP, BTNL8, VIL1, SLC39A5, CLRN3, SOWAHA, ZCCHC14, MED13, SI, CPE, B3GALT5, NXPE4, MOGAT2, CLDN7, NR2C2, LMTK2, UBR4, PLS1, MISP, GPA33, SPTBN1, ATP8B1, PLA2G2A,
PPP1R14D, PAFAH1B1, NHERF4, C1orf115, DDX17, SLC5A1, FABP1, MTCL2, TJP1, MYO5B, HNF4A, SDCBP2, GNA11, SMG1, MTMR11, DCLK1, DAB2IP, TPD52, KDM3B, PLEKHA6, DMBT1, NCKAP1, CASK, ARFGEF2, CAMSAP3

Gene list: Urachal adenocarcinoma
